Organism: Homo sapiens
Source: Harmonizome dataset GeneRIF Biological Term Annotations
Set type: biological term
Association: gene-biological term associations from literature-supported statements describing functions of genes
Measurement: association by literature curation

Genes (106):
- RLN1 (relaxin 1)
- IL11 (interleukin 11)
- GFRA1 (GDNF family receptor alpha 1)
- LIF (LIF interleukin 6 family cytokine)
- CDKN2C (cyclin dependent kinase inhibitor 2C)
- SATB2 (SATB homeobox 2)
- NFKB1 (nuclear factor kappa B subunit 1)
- CALCA (calcitonin related polypeptide alpha)
- STAT3 (signal transducer and activator of transcription 3)
- SLC26A7 (solute carrier family 26 member 7)
- EGFR (epidermal growth factor receptor)
- CCNB1 (cyclin B1)
- TNF (tumor necrosis factor)
- SLC34A3 (solute carrier family 34 member 3)
- PTGS1 (prostaglandin-endoperoxide synthase 1)
- SDHB (succinate dehydrogenase complex iron sulfur subunit B)
- SDHD (succinate dehydrogenase complex subunit D)
- TPX2 (TPX2 microtubule nucleation factor)
- NKX2-1 (NK2 homeobox 1)
- TNC (tenascin C)
- TP53 (tumor protein p53)
- MUC1 (mucin 1, cell surface associated)
- ZEB1 (zinc finger E-box binding homeobox 1)
- PTTG1 (PTTG1 regulator of sister chromatid separation, securin)
- AKT1 (AKT serine/threonine kinase 1)
- MIR10A (microRNA 10a)
- AURKA (aurora kinase A)
- BRAF (B-Raf proto-oncogene, serine/threonine kinase)
- MIR375 (microRNA 375)
- SDHC (succinate dehydrogenase complex subunit C)
- PTPN6 (protein tyrosine phosphatase non-receptor type 6)
- SLC23A2 (solute carrier family 23 member 2)
- PLK1 (polo like kinase 1)
- PTK2 (protein tyrosine kinase 2)
- CDK5 (cyclin dependent kinase 5)
- HIF1A (hypoxia inducible factor 1 subunit alpha)
- AVPR2 (arginine vasopressin receptor 2)
- ALDH1A1 (aldehyde dehydrogenase 1 family member A1)
- ESR1 (estrogen receptor 1)
- CD44 (CD44 molecule (IN blood group))
- ING4 (inhibitor of growth family member 4)
- MMP2 (matrix metallopeptidase 2)
- UMOD (uromodulin)
- CD24 (CD24 molecule)
- IL6 (interleukin 6)
- CDX2 (caudal type homeobox 2)
- RET (ret proto-oncogene)
- ASCL1 (achaete-scute family bHLH transcription factor 1)
- GDNF (glial cell derived neurotrophic factor)
- YAP1 (Yes1 associated transcriptional regulator)
- ZNF217 (zinc finger protein 217)
- ARID1A (AT-rich interaction domain 1A)
- RPS6KB1 (ribosomal protein S6 kinase B1)
- TPH2 (tryptophan hydroxylase 2)
- AIRE (autoimmune regulator)
- EDN1 (endothelin 1)
- DIO2 (iodothyronine deiodinase 2)
- RB1 (RB transcriptional corepressor 1)
- EDNRA (endothelin receptor type A)
- VEGFA (vascular endothelial growth factor A)
- NPR1 (natriuretic peptide receptor 1)
- ZEB2 (zinc finger E-box binding homeobox 2)
- KCNJ1 (potassium inwardly rectifying channel subfamily J member 1)
- GRIN3A (glutamate ionotropic receptor NMDA type subunit 3A)
- NR5A1 (nuclear receptor subfamily 5 group A member 1)
- HRAS (HRas proto-oncogene, GTPase)
- RLN2 (relaxin 2)
- CALB2 (calbindin 2)
- NUPR1 (nuclear protein 1, transcriptional regulator)
- SMARCB1 (SWI/SNF related BAF chromatin remodeling complex subunit B1)
- VHL (von Hippel-Lindau tumor suppressor)
- FLT4 (fms related receptor tyrosine kinase 4)
- CDH17 (cadherin 17)
- NOTCH1 (notch receptor 1)
- PDGFRB (platelet derived growth factor receptor beta)
- CASR (calcium sensing receptor)
- CDKN1B (cyclin dependent kinase inhibitor 1B)
- SSTR1 (somatostatin receptor 1)
- MKI67 (marker of proliferation Ki-67)
- TOP2A (DNA topoisomerase II alpha)
- MIR200B (microRNA 200b)
- FH (fumarate hydratase)
- SCGB3A1 (secretoglobin family 3A member 1)
- KDR (kinase insert domain receptor)
- EPHA2 (EPH receptor A2)
- MIR455 (microRNA 455)
- IL6R (interleukin 6 receptor)
- ICA1 (islet cell autoantigen 1)
- PDCD4 (programmed cell death 4)
- MIR129-1 (microRNA 129-1)
- MLH1 (mutL homolog 1)
- CCND1 (cyclin D1)
- CTNNB1 (catenin beta 1)
- GRAP2 (GRB2 related adaptor protein 2)
- PTGS2 (prostaglandin-endoperoxide synthase 2)
- INSL3 (insulin like 3)
- MTOR (mechanistic target of rapamycin kinase)
- NRAS (NRAS proto-oncogene, GTPase)
- CA9 (carbonic anhydrase 9)
- KRAS (KRas proto-oncogene, GTPase)
- TERT (telomerase reverse transcriptase)
- FLT1 (fms related receptor tyrosine kinase 1)
- EDNRB (endothelin receptor type B)
- CCKBR (cholecystokinin B receptor)
- ESR2 (estrogen receptor 2)
- MIR21 (microRNA 21)

Gene list: medullary
